GO term: purine ribonucleotide binding
Species: Drosophila melanogaster
Database: Gene Ontology annotations
Description: Binding to a purine ribonucleotide, any compound consisting of a purine ribonucleoside that is esterified with (ortho)phosphate or an oligophosphate at any hydroxyl group on the ribose moiety.
Identifier: GO:0032555
Parent terms: is a purine nucleotide binding; is a ribonucleotide binding
Child terms with annotated genes: adenyl ribonucleotide binding (674); guanyl ribonucleotide binding (165)
Aspect: molecular function
Further genes annotated only to more specific terms: 831
Evidence codes: IEA electronic annotation

Genes annotated directly (2):
- CG8500 (uncharacterized protein): enables, IEA
- Snrk (SNF related kinase): enables, IEA
